GO term: monoatomic cation transmembrane transporter activity
Species: Caenorhabditis elegans
Database: Gene Ontology annotations
Description: Enables the transfer of cation from one side of a membrane to the other.
Identifier: GO:0008324
Synonyms: transmembrane cation transporter activity
Parent terms: is a monoatomic ion transmembrane transporter activity
Child terms with annotated genes: monoatomic cation channel activity (211); proton transmembrane transporter activity (84); solute:monoatomic cation symporter activity (48); ATPase-coupled monoatomic cation transmembrane transporter activity (29); metal ion transmembrane transporter activity (237)
Aspect: molecular function
Further genes annotated only to more specific terms: 359
Evidence codes: IBA biological aspect of ancestor; IEA electronic annotation; ISS sequence or structural similarity

Genes annotated directly (2):
- gon-2 (LSDAT_euk domain-containing protein;Transient receptor potential channel): enables, ISS PMID:11290424
- F41C6.7 (ZT_dimer domain-containing protein): enables, IBA

Genes annotated directly: enables, IEA (8):
- K07H8.2 (SLC41A/MgtE integral membrane domain-containing protein)
- ZK185.2 (SLC41A/MgtE integral membrane domain-containing protein)
- cdf-2 (Cation efflux protein cytoplasmic domain-containing protein)
- ttm-1 (Zinc transporter ttm-1)
- ZK1053.6 (SLC41A/MgtE integral membrane domain-containing protein)
- slc-30A9 (Proton-coupled zinc antiporter SLC30A9, mitochondrial)
- slc-30A5 (Proton-coupled zinc antiporter SLC30A5)
- cdf-1 (Cation diffusion facilitator family protein 1;Zinc transporter 1)

Genes annotated directly: enables, IEA; IBA (5):
F56C9.3, K07G5.5, PDB1.1, R02F11.3, ZK185.5
